Systemic Bacterial Infection
Homo sapiens, Harmonizome dataset DisGeNET Gene-Disease Associations

Link: https://www.disgenet.org/browser/0/1/0/C4285778
Set type: disease
Association: gene-disease associations curated from genetic association studies
Measurement: genetic association by data aggregation from genome-wide association and other genetic association studies

Genes (9):
- IL6 (interleukin 6)
- ITGB2 (integrin subunit beta 2)
- ITGAL (integrin subunit alpha L)
- CRP (C-reactive protein)
- ITGAM (integrin subunit alpha M)
- CCR2 (C-C motif chemokine receptor 2)
- IL37 (interleukin 37)
- CALCA (calcitonin related polypeptide alpha)
- CASP1 (caspase 1)
